# regulation of actin cytoskeleton organization (GO:0032956)

Organism: Danio rerio
Source: FishEnrichr library GO Biological Process GeneRIF
Set type: genes linked to the term through PubMed papers that mention both

Genes (12):
- myo1b (myosin IB)
- gna12a (G protein subunit alpha 12a)
- dag1 (dystroglycan 1)
- ldb3a (LIM domain binding 3a)
- myo1ea (myosin IEa)
- lmo7b (LIM domain 7b)
- myo1cb (myosin Ic, paralog b)
- pdlim7 (PDZ and LIM domain 7)
- cdh1 (cadherin 1, type 1, E-cadherin (epithelial))
- pdlim5a (PDZ and LIM domain 5a)
- gna13a (G protein subunit alpha 13a)
- nanog (nanog homeobox)
